Organism: Homo sapiens
Source: Enrichr library Rummagene signatures
Set type: gene sets mined from supplementary tables of open-access papers
Resource: https://rummagene.com/

Labelled down (213):
ADRA2A, CTSS, GBP2, ISG20, IL20RA, LRRC3, RGCC, GLIPR1, CDYL2, B3GNT4, ADH1C, GUCY2C, ABTB3, SHANK3, CXCR3, DRD2, KLK1, IFI44, ABCG1, PGF, MYRFL, LBH, LDLRAD4, CLEC11A, PSG8,
PLAC8, CHST3, IFITM3, XK, A4GALT, XKR9, DHRS9, CAMK1D, RIGI, ISL2, USP41P, UBE2L6, SOWAHA, INSM1, IFIT3, ACTA1, IL34, ADM2, TMPRSS2, ANXA13, PSG7, GPA33, CEACAM7, SERPINE2, SPIRE1,
SECTM1, CEACAM1, IFIT2, FOXL1, ADCY9, AKR1E2, RTP4, EPB41L1, IFITM1, MTM1, PNMA2, TLDC2, NEURL1B, PSG4, TRPC1, ACHE, PSG9, NR1I2, PSG1, FOXC1, NCOA7, CCL24, IFI44L, PLBD1, CYP2S1,
MS4A8, HELZ2, LY6E, CGREF1, MEP1A, PLEKHS1, SRPK3, LAMP3, BST2, CD14, IRF8, AKR7A3, ADGRF1, ARL11, CXCL11, MYO1A, CYP27A1, PHGR1, TMPRSS4, OASL, MYO1B, PLS1, ADH1B, TM4SF5, CHST6,
SLC22A3, NRP1, ZBP1, DDX60, SLC15A3, CPNE7, CEACAM6, ANO1, TLE2, MX1, IFIT1B, F2R, FAM131B, C4B_2, EPSTI1, WNT4, CEACAM5, SLC5A9, ANXA8L1, CHST4, CD24, PSMB9, PIK3CB, RNF157, ANPEP,
MGAT4A, AKR7L, PSG3, SSTR5, AKR7A2, ANXA8, BNIP5, ST18, DPYSL2, HERC6, SMPD3, C4A, B4GALNT1, CDX1, XAF1, SLC38A5, USP18, MUC4, APLN, MGAM2, IFIT1, ABLIM2, ME1, TM4SF4, C4B,
MARCKS, CRYBG1, PAPLN, OAS2, MX2, GASK1B, GBP3, VNN1, GAS6, GATA3, KIF26B, SOSTDC1, ELAPOR2, CYP4F3, LTK, GBP1, ADH1A, TRIM29, F3, CDHR2, PIWIL2, PLSCR1, EPHB6, PPP1R14C, TAP1,
RSAD2, RAB11FIP1, IGFBP2, KCNE3, KCNJ3, CACNG4, AXL, PSG6, CHST5, XYLT1, PIP5K1B, SLC14A1, CMPK2, EPHB2, DSG3, BGN, SLCO2B1, ITPKA, SAMD9L, SYT12, PPP1R14D, PTGES, CDX2, CEACAM18, ACP5,
CDH17, HYAL4, PLTP, KCNC3, SI, PLIN2, MUC17, TMEM150B, SLC27A5, CIDEC, MCUB, LTBP1, OAS1

Gene set: PMC8755774-41419 2021 4483 MOESM6 ESM.xlsx-genelist-Genes Down-regulated
Study: PMC8755774
